frontal lobe
Homo sapiens, TISSUES (Jensen lab), knowledge channel; confidence from 1 to 5

Front part of the brain, involved in planning, organizing, problem solving, selective attention, personality and a variety of higher cognitive functions including behavior and emotions.

Identifier: BTO:0000484
Parent terms: part of cerebral lobe
Child terms with annotated genes: olfactory lobe (1); prefrontal cortex (1)
Aspect: BrendaTissueOBO

Genes annotated directly: confidence 4, UniProtKB-RC (29):
- ASIC2 (acid sensing ion channel subunit 2)
- BCOR (BCL6 corepressor)
- C9orf72 (C9orf72-SMCR8 complex subunit)
- CA10 (carbonic anhydrase 10 (inactive))
- CACNA1A (calcium voltage-gated channel subunit alpha1 A)
- CELF6 (CUGBP Elav-like family member 6)
- CHRNB2 (cholinergic receptor nicotinic beta 2 subunit)
- FICD (FIC domain protein adenylyltransferase)
- FOXP2 (forkhead box P2)
- GABARAP (GABA type A receptor-associated protein)
- GABARAPL2 (GABA type A receptor associated protein like 2)
- HIPK2 (homeodomain interacting protein kinase 2)
- HOMER1 (homer scaffold protein 1)
- HOMER2 (homer scaffold protein 2)
- HTT (huntingtin)
- KALRN (kalirin RhoGEF kinase)
- KCNK4 (potassium two pore domain channel subfamily K member 4)
- NRG1 (neuregulin 1)
- PARP3 (poly(ADP-ribose) polymerase family member 3)
- PKP4 (plakophilin 4)
- PRKCZ (protein kinase C zeta)
- PRPF40A (pre-mRNA processing factor 40A)
- RASGRP1 (RAS guanyl releasing protein 1)
- RASGRP2 (RAS guanyl releasing protein 2)
- SETD2 (SET domain containing 2, histone lysine methyltransferase)
- SLC43A2 (solute carrier family 43 member 2)
- SNAP25 (synaptosome associated protein 25)
- SNRPG (small nuclear ribonucleoprotein polypeptide G)
- UGT2A1 (UDP glucuronosyltransferase family 2 member A1 complex locus)
